diadenylate cyclase activity
Macaca mulatta, Gene Ontology annotations

Catalysis of the reaction: 2 ATP = 3',3'-c-di-AMP + 2 diphosphate.

Identifier: GO:0106408
Synonyms: cyclic-di-AMP synthase
Parent terms: is a nucleotidyltransferase activity
Aspect: molecular function
Evidence codes: IEA electronic annotation

Genes annotated directly (1):
- ADCY7 (adenylate cyclase 7): enables, IEA
